# saddle

Organism: Drosophila melanogaster
Source: Alliance of Genome Resources curated wild-type expression

Synaptic neuropil domain covering the dorsal and posterior surface of the adult gnathal ganglia. It contains the antennal mechanosensory and motor center (AMMC).

Genes expressed here (1):
- Gfrl (Glial cell line-derived neurotrophic family receptor-like): (adult stage, in situ reporter)

Further genes annotated to more specific terms (20):
Ir93a, beat-Vc, for, esg, Ir68a, Gr68a, Ih, yuri, Ktl, Octbeta3R, ph-p, pros, Dh44, DopEcR, nAChRalpha7, Dop1R1, nAChRalpha6, Eaat2, Ugt36D1, Ir94e

Identifier: FBbt:00045048
Synonyms: SAD
Parent terms: is a synaptic neuropil domain; part of adult periesophageal neuropils; part of adult subesophageal zone
Child terms with annotated genes: antennal mechanosensory and motor center (21)
